Organism: Aspergillus nidulans FGSC A4
Source: Gene Ontology annotations
Aspect: molecular function
Evidence codes: IBA biological aspect of ancestor; IEA electronic annotation

Genes annotated directly (2):
- ANIA_10156: enables, IBA; IEA
- ANIA_00929: enables, IBA

GO term: ethanolamine kinase activity
Catalysis of the reaction: ATP + ethanolamine = ADP + 2 H+ + phosphoethanolamine.
Identifier: GO:0004305
Parent terms: is a kinase activity; is a phosphotransferase activity, alcohol group as acceptor
